# autosomal recessive limb-girdle muscular dystrophy type 2O

Organism: Homo sapiens
Source: GenCC gene-disease validity submissions

Genes (1):
- POMGNT1 (protein O-linked mannose N-acetylglucosaminyltransferase 1 (beta 1,2-)): limited (autosomal recessive, Ambry Genetics); supportive (autosomal recessive, Orphanet) PMID:18195152 PMID:20301582; definitive (autosomal recessive, G2P) PMID:18195152 PMID:22419172

Identifier: MONDO:0013161
